Curated Gene Ontology annotations of one organism
Evidence codes: ISS sequence or structural similarity

alpha-1,4-glucan glucosyltransferase (NDP-glucose donor) activity (molecular function, GO:0033840)
- P84766 (Granule-bound starch synthase 1): enables, ISS

Organism: Aegilops tauschii subsp. strangulata
